lamellipodium
Drosophila melanogaster, Gene Ontology annotations

A thin sheetlike process extended by the leading edge of a migrating cell or extending cell process; contains a dense meshwork of actin filaments.

Identifier: GO:0030027
Parent terms: is a plasma membrane bounded cell projection; part of cell leading edge
Child terms with annotated genes: lamellipodium membrane (1); growth cone lamellipodium (1)
Aspect: cellular component
Evidence codes: IBA biological aspect of ancestor; IDA direct assay; IEA electronic annotation

Genes annotated directly (19):
- CG9288 (uncharacterized protein): is active in, IBA
- Abp1 (Actin binding protein 1): is active in, IBA
- Rab35 (Rab35): located in, IDA PMID:20065041
- Arpc5 (Actin-related protein 2/3 complex, subunit 5): located in, IDA PMID:17331727
- CG32066 (uncharacterized protein): is active in, IDA PMID:39453414
- Git (G protein-coupled receptor kinase interacting ArfGAP): located in, IEA
- Cortactin (cortactin): located in, IDA PMID:31164339; IEA
- Cdc42 (Cell division cycle 42): located in, IDA PMID:20065041
- GMF (Glia maturation factor): located in, IDA PMID:25308079; IEA
- Whamy (WHAMM and JMY related): located in, IDA PMID:26675239
- Pkn (Protein kinase N): located in, IEA
- LRR (Leucine-rich repeat): is active in, IBA
- Swip-1 (Swiprosin-1): is active in, IDA PMID:35524157
- ena (enabled): located in, IDA PMID:14762109; IDA PMID:21045209; IEA
- RtGEF (Rho-type guanine nucleotide exchange factor): located in, IEA
- Abi (Abelson interacting protein): is active in, IBA | located in, IEA
- Pez (Pez): is active in, IDA PMID:33296680
- Naus (Nausicaa): located in, IDA PMID:31164339; IEA
- Arp3 (Actin-related protein 3): located in, IDA PMID:17331727

Further genes annotated to more specific terms (1):
- psidin (phagocyte signaling impaired)
